AURKB
Homo sapiens, Harmonizome dataset KEA Substrates of Kinases

aurora kinase B. This gene encodes a member of the aurora kinase subfamily of serine/threonine kinases. The genes encoding the other two members of this subfamily are located on chromosomes 19 and 20. These kinases participate in the regulation of segregation of chromosomes during mitosis and meiosis through association with microtubules. A pseudogene of this gene is located on chromosome 8. Multiple transcript variants encoding different isoforms have been found for this gene. [provided by RefSeq, Jan 2013] (NCBI Entrez Gene Database, 9212)

Link: http://www.ncbi.nlm.nih.gov/gene/9212
Set type: kinase
Association: substrate-kinase associations from low-throughput or high-throughput phosphoproteomics data
Measurement: association by data aggregation

Genes (78):
TP53 HDAC5 ARHGAP21 NAGK H3C12 PPHLN1 AHNAK CBX5 CRYBG1 HSP90AB1 INCENP RIF1 RPL8 DSN1 PARD3 CCDC86 DDA1 DEK UTP3 HMGN2 DES CKAP2 H3-3A MISP MPHOSPH10
DIAPH2 NUF2 HMGN5 LMO7 CDCA5 H3-3B COBLL1 KIF23 MAPRE3 H2BC3 SUPT16H NINL ATM SH2D4A RBMX RBM3 WWC1 YY1 RPL21 KRT8 RBM14 VIM PLEC MKI67 NDC80
ATP2A2 PRKDC BIRC5 CDCA8 RASSF1 CHMP4C MYBBP1A CAVIN1 NSUN2 MYL12B H3C2 MYL9 NELFE KNL1 H3C1 SSH3 AURKB CENPA SEPTIN1 DDX52 RPS10 KIF2C RB1 RACGAP1 NUMA1
NUSAP1 GFAP DDX3X
